ovarian dysgenesis 8
Xenopus tropicalis, Alliance of Genome Resources disease annotations

A 46 XX gonadal dysgenesis that has material basis in heterozygous mutation in the ESR2 gene on chromosome 14q23.

Identifier: DOID:0080500
Synonyms: ESR2-RELATED CONDITION; ODG8
Parent terms: is a autosomal dominant disease; is a 46 XX gonadal dysgenesis
Evidence codes: IEA electronic annotation

Associated genes (1):
- esr2 (estrogen receptor 2): implicated via orthology, IEA based on ESR2 (Hsa)
